# Regulation of RAS by GAPs

Organism: Homo sapiens
Source: Harmonizome dataset Reactome Pathways 2024
Set type: pathway
Association: protein-pathway associations from curated pathways
Measurement: association by literature curation

Genes (55):
- KRAS (KRas proto-oncogene, GTPase)
- RASA2 (RAS p21 protein activator 2)
- PSMD7 (proteasome 26S subunit, non-ATPase 7)
- PSMC6 (proteasome 26S subunit, ATPase 6)
- PSMD3 (proteasome 26S subunit, non-ATPase 3)
- RASAL3 (RAS protein activator like 3)
- RASA4 (RAS p21 protein activator 4)
- PSMB4 (proteasome 20S subunit beta 4)
- PSMA1 (proteasome 20S subunit alpha 1)
- SPRED2 (sprouty related EVH1 domain containing 2)
- PSMB5 (proteasome 20S subunit beta 5)
- PSMB3 (proteasome 20S subunit beta 3)
- PSMD11 (proteasome 26S subunit, non-ATPase 11)
- UBA52 (ubiquitin A-52 residue ribosomal protein fusion product 1)
- PSMA7 (proteasome 20S subunit alpha 7)
- KBTBD7 (kelch repeat and BTB domain containing 7)
- PSMD14 (proteasome 26S subunit, non-ATPase 14)
- UBC (ubiquitin C)
- PSMD1 (proteasome 26S subunit, non-ATPase 1)
- PSMC3 (proteasome 26S subunit, ATPase 3)
- PSMB6 (proteasome 20S subunit beta 6)
- RASAL2 (RAS protein activator like 2)
- PSMC2 (proteasome 26S subunit, ATPase 2)
- NRAS (NRAS proto-oncogene, GTPase)
- SPRED3 (sprouty related EVH1 domain containing 3)
- PSMB1 (proteasome 20S subunit beta 1)
- PSMD8 (proteasome 26S subunit, non-ATPase 8)
- RPS27A (ribosomal protein S27a)
- PSMD6 (proteasome 26S subunit, non-ATPase 6)
- PSMC4 (proteasome 26S subunit, ATPase 4)
- PSMA5 (proteasome 20S subunit alpha 5)
- PSMA4 (proteasome 20S subunit alpha 4)
- SYNGAP1 (synaptic Ras GTPase activating protein 1)
- PSMA3 (proteasome 20S subunit alpha 3)
- ADRM1 (ADRM1 26S proteasome ubiquitin receptor)
- DAB2IP (DAB2 interacting protein)
- PSMD12 (proteasome 26S subunit, non-ATPase 12)
- PSMC5 (proteasome 26S subunit, ATPase 5)
- RBX1 (ring-box 1)
- PSMA2 (proteasome 20S subunit alpha 2)
- PSMD13 (proteasome 26S subunit, non-ATPase 13)
- PSMB2 (proteasome 20S subunit beta 2)
- SPRED1 (sprouty related EVH1 domain containing 1)
- RASA3 (RAS p21 protein activator 3)
- SEM1 (SEM1 26S proteasome subunit)
- HRAS (HRas proto-oncogene, GTPase)
- PSMA6 (proteasome 20S subunit alpha 6)
- RASA1 (RAS p21 protein activator 1)
- UBB (ubiquitin B)
- NF1 (neurofibromin 1)
- RASAL1 (RAS protein activator like 1)
- PSMB7 (proteasome 20S subunit beta 7)
- PSMD2 (proteasome 26S subunit ubiquitin receptor, non-ATPase 2)
- CUL3 (cullin 3)
- PSMC1 (proteasome 26S subunit, ATPase 1)

Link: https://reactome.org/PathwayBrowser/#/R-HSA-5658442
